Organism: Macaca mulatta
Source: Gene Ontology annotations
Aspect: biological process
Evidence codes: IEA electronic annotation

Genes annotated directly (2):
- HCLS1 (hematopoietic cell-specific Lyn substrate 1): involved in, IEA
- MERTK (MER proto-oncogene, tyrosine kinase): involved in, IEA

Further genes annotated to more specific terms (20):
- ARG2 (arginase 2)
- AURKB (aurora kinase B)
- AXL (AXL receptor tyrosine kinase)
- BCL10 (BCL10 immune signaling adaptor)
- BMP4 (bone morphogenetic protein 4)
- CCL19 (C-C motif chemokine ligand 19)
- CCL21 (C-C motif chemokine ligand 21)
- CCL5 (C-C motif chemokine ligand 5)
- CD74 (CD74 molecule)
- FADD (Fas associated via death domain)
- FOXP1 (forkhead box P1)
- GAS6 (growth arrest specific 6)
- IRS2 (insulin receptor substrate 2)
- LILRB1 (leukocyte immunoglobulin like receptor B1)
- NOC2L (NOC2 like nucleolar associated transcriptional repressor)
- PIP (prolactin induced protein)
- PRKCQ (protein kinase C theta)
- PTCRA (pre T cell antigen receptor alpha)
- ST3GAL1 (ST3 beta-galactoside alpha-2,3-sialyltransferase 1)
- TSC22D3 (TSC22 domain family member 3)

GO term: negative regulation of leukocyte apoptotic process
Any process that stops, prevents, or reduces the frequency, rate or extent of leukocyte apoptotic process.
Identifier: GO:2000107
Parent terms: is a negative regulation of apoptotic process; is a regulation of leukocyte apoptotic process
Regulates: negatively regulates leukocyte apoptotic process
Child terms with annotated genes: negative regulation of lymphocyte apoptotic process (15); negative regulation of dendritic cell apoptotic process (5)
